NK T cell differentiation
Rattus norvegicus, Gene Ontology annotations

The process in which a precursor cell type acquires the specialized features of a NK T cell.

Identifier: GO:0001865
Synonyms: natural killer T cell differentiation; natural T cell differentiation; NK T lymphocyte differentiation; NK T-cell differentiation; NK T-lymphocyte differentiation; NKT cell differentiation
Parent terms: is a alpha-beta T cell differentiation
Child terms with annotated genes: NK T cell lineage commitment (2)
Aspect: biological process
Evidence codes: IBA biological aspect of ancestor; IEA electronic annotation; ISO sequence orthology

Genes annotated directly (7):
- Txk (TXK tyrosine kinase): acts upstream of or within, ISO
- Zbtb7b (zinc finger and BTB domain containing 7B): involved in, IEA; ISO
- Atf2 (activating transcription factor 2): involved in, ISO
- Itk (IL2-inducible T-cell kinase): acts upstream of or within, ISO | involved in, IBA
- Psap (prosaposin): acts upstream of or within, ISO
- Fosl2 (FOS like 2, AP-1 transcription factor subunit): acts upstream of or within, ISO
- Cd1d1 (CD1d1 molecule): involved in, ISO

Further genes annotated to more specific terms (2):
Kctd9, Tox
